Organism: Candida parapsilosis CDC317
Source: Gene Ontology annotations
Aspect: biological process
Evidence codes: IEA electronic annotation

Genes annotated directly (1):
- CPAR2_703940 (proteinase B): acts upstream of or within, IEA

GO term: zymogen activation
The proteolytic processing of an inactive enzyme to an active form.
Identifier: GO:0031638
Synonyms: zymogen activation by proteolytic cleavage
Parent terms: is a protein processing
